# muscle cell of ventral acute muscle 2

Organism: Drosophila melanogaster
Source: Alliance of Genome Resources curated wild-type expression

Any muscle cell (FBbt:00005074) that is part of some ventral acute muscle 2 (FBbt:00059142).

Genes expressed here (9):
- Pax (Paxillin): (embryonic stage 15, RNA in situ) PMID:20708593
- Mp20 (Muscle protein 20): (embryonic stage 15, RNA in situ) PMID:20708593
- bon (bonus): (third instar larval stage, in situ reporter)
- ko (knockout): (embryonic stage 17, RNA in situ) PMID:9311990; (embryonic stage 15, RNA in situ) PMID:9311990; 2 more
- Poxm (Pox meso): (embryonic stage 16, in situ reporter) PMID:17942482
- sd (scalloped): (embryonic stage 16, immunohistochemistry) PMID:23389965
- slou (slouch): (embryonic stage 15, in situ reporter) PMID:20708593; (embryonic stage 16, RNA in situ) PMID:7556942; 1 more
- Kr (Kruppel): (embryonic stage 14, immunohistochemistry) PMID:10610031; (embryonic stage 15, immunohistochemistry) PMID:10610031
- mspo (M-spondin): (embryonic stage 15, RNA in situ) PMID:20708593

Further genes annotated to more specific terms (5):
ap, Con, htl, mtSSB, nau

Identifier: FBbt:00110256
Synonyms: muscle cell of abdominal ventral acute muscle 2; muscle cell of muscle 27; muscle cell of muscle 27 - ventro-lateral external oblique; muscle cell of ventral superficial 3; VA2 cell; VA2 muscle cell
Parent terms: is a A1-7 ventral acute muscle cell; part of ventral acute muscle 2
Child terms with annotated genes: muscle cell of abdominal 1 ventral acute muscle 2 (5); muscle cell of abdominal 2 ventral acute muscle 2 (3); muscle cell of abdominal 7 ventral acute muscle 2 (5)
